GO term: phosphatidylinositol-3,4,5-trisphosphate binding
Species: Candida dubliniensis CD36
Database: Gene Ontology annotations
Description: Binding to phosphatidylinositol-3,4,5-trisphosphate, a derivative of phosphatidylinositol in which the inositol ring is phosphorylated at the 3', 4' and 5' positions.
Identifier: GO:0005547
Synonyms: PIP3 binding
Parent terms: is a anion binding; is a phosphatidylinositol phosphate binding
Aspect: molecular function
Evidence codes: IEA electronic annotation

Genes annotated directly (1):
- CD36_73140 (Arf family guanine nucleotide exchange factor): enables, IEA
